Organism: Caenorhabditis elegans
Source: TF2DNA, genes with a predicted binding site upstream (part 1 of 2)

Predicted targets (3288):
21ur-14652, 21ur-14777, 21ur-15312, aagr-1, aagr-3, aakb-1, aass-1, aat-8, abcf-2, abf-1, abf-5, abhd-11.1, abhd-3.1, abhd-3.2, abhd-5.1, abi-1, abl-1, abt-6, abu-15, AC3.12, acbp-1, acbp-3, acc-3, acc-4, acd-1,
acd-4, acdh-4, ace-2, acl-1, acl-2, acl-8, acox-1.1, acr-18, acr-2, acr-21, acs-1, acs-18, acs-19, acs-20, acs-22, acs-4, adal-1, add-2, adr-2, adt-1, adt-3, aex-4, affl-1, afmd-1, agef-1,
ags-3, agt-1, AH6.17, aha-1, air-1, algn-10, algn-11, alh-11, alh-12, alh-5, alh-8, alkb-1, alx-1, amn-1, ani-2, anmt-3, anp-1, ant-1.3, ant-1.4, aos-1, apa-2, apb-1, ape-1, apg-1, apl-1,
apm-1, apt-9, aqp-6, aqp-8, arc-1, ari-1.1, ark-1, arle-14, arrd-14, arrd-23, arrd-24, arrd-25, arx-4, arx-6, asah-2, asd-2, asp-16, asp-18, asp-19, asp-5, asp-9, atf-2, atg-2, atg-4.1, atg-4.2,
atgp-1, ath-1, atl-1, atln-1, avr-15, B0024.11, B0024.3, B0034.4, B0198.2, B0212.3, B0238.15, B0244.15, B0244.4, B0244.7, B0244.9, B0252.1, B0252.5, B0273.1, B0273.115, B0280.17, B0302.5, B0304.2, B0304.4, B0334.10, B0361.4,
B0379.1, B0391.3, B0454.5, B0457.4, B0507.15, B0507.5, B0507.7, B0513.4, B0524.3, B0554.1, B0554.4, B0563.7, bah-1, bar-1, bath-10, bath-20, bath-23, bath-27, bath-46, bath-9, bbs-9, bcas-2, BE10.4, ben-1, best-12,
best-13, best-15, best-16, best-24, best-4, best-6, best-8, bet-1, bgnt-1.4, bkip-1, blmp-1, blos-1, blos-2, blos-7, bnc-1, bris-1, brp-1, btb-12, btb-13, btb-6, btb-9, bus-28, C01A2.4, C01A2.6, C01B10.44,
C01B10.7, C01C4.3, C01G10.10, C01G10.17, C01G10.9, C01G5.4, C01G5.5, C01G6.2, C01H6.3, C01H6.4, C02B8.12, C02F4.4, C02F5.3, C02G6.3, C03B1.2, C03B1.4, C03B8.2, C03E10.1, C03E10.3, C03H5.9, C04C3.6, C04E6.8, C04E7.4, C05B5.16, C05C12.1,
C05C8.1, C05C9.2, C05C9.3, C05D10.4, C05D2.8, C05G5.7, C06B8.3, C06C3.12, C06E2.9, C06G4.6, C07F11.2, C07G1.6, C08B6.11, C08B6.2, C08E3.13, C08F11.10, C08F11.17, C08F11.2, C08F11.7, C08F8.6, C08G9.1, C09B7.2, C09B9.2, C09B9.85, C09D4.4,
C09E7.10, C09E7.5, C09G1.4, C09G9.8, C09H10.5, C09H5.7, C10A4.1, C10A4.4, C10A4.7, C10B5.3, C10C5.4, C10E2.4, C10G11.8, C10G8.2, C10G8.4, C11G10.2, C11H1.5, C12D12.4, C12D8.9, C13A2.11, C13A2.3, C13A2.9, C13C4.8, C13E3.1, C13F10.6,
C14A11.2, C14A11.5, C14A4.13, C14B1.2, C14B1.7, C14B9.3, C14C6.5, C14C6.7, C14E2.1, C14E2.11, C14F11.4, C14H10.2, C15C8.4, C15C8.7, C16C10.4, C16C10.8, C16C8.10, C16D6.1, C16E9.2, C17C3.11, C17C3.15, C17E7.12, C17E7.4, C17H12.11, C17H12.8,
C18D11.3, C18D4.4, C18E9.5, C18H2.2, C18H7.11, C18H7.12, C18H7.14, C18H7.6, C18H7.7, C23G10.2, C23H5.8, C24A3.2, C24A3.9, C24B9.3, C24D10.2, C25A6.1, C25D7.10, C25D7.16, C25E10.11, C25F6.8, C25F9.12, C25F9.14, C25F9.2, C25G4.8, C25H3.15,
C25H3.7, C26B2.2, C26B9.2, C26B9.3, C26B9.5, C26C6.10, C26E1.1, C26F1.3, C27A2.8, C27C12.1, C27C12.3, C27C12.4, C27F2.10, C27F2.6, C27H6.8, C28A5.6, C28D4.10, C28D4.5, C28G1.2, C28H8.2, C28H8.3, C29F3.7, C29F5.5, C29H12.2, C30A5.10,
C30E1.6, C30F12.3, C30F2.2, C30G12.6, C30G4.4, C31C9.7, C31H5.6, C32B5.7, C32D5.12, C32F10.4, C33C12.4, C33D3.3, C33E10.8, C33G3.5, C33G8.13, C34C12.2, C34D10.1, C34D4.3, C34E11.4, C35A5.3, C35A5.4, C35B1.9, C35B8.3, C35D10.1, C35E7.9,
C36B1.14, C36B7.1, C36B7.5, C37A5.3, C37A5.6, C37C3.10, C37C3.12, C37E2.2, C38C10.3, C38C3.8, C38C6.3, C38C6.5, C38D4.7, C38D9.2, C38D9.8, C38H2.2, C39B10.1, C39D10.1, C39F7.5, C40A11.6, C40H1.2, C41D11.3, C41G6.16, C41H7.1, C43D7.7,
C43D7.8, C43E11.9, C43H6.6, C44B12.3, C44B12.9, C44B9.3, C44C10.12, C44C10.3, C44C10.5, C44C11.6, C44H9.6, C45B2.8, C45E1.5, C45G9.8, C45G9.9, C46A5.1, C46A5.6, C46F2.1, C46G7.5, C47A4.3, C47A4.5, C47D12.4, C47G2.8, C49A9.5, C49C3.15,
C49C3.20, C49C8.1, C49F5.5, C49F8.1, C49G9.2, C50B6.9, C50B8.6, C50E10.2, C50E3.6, C50F2.4, C50F2.5, C50F4.10, C50F7.5, C51E3.10, C51E3.9, C52B11.4, C52D10.3, C52G5.3, C53B4.2, C53D6.10, C53D6.6, C53D6.7, C54D1.7, C54D10.13, C54D10.9,
C54E10.8, C54G10.1, C55A1.15, C55A6.10, C55B6.1, C55C2.3, C55C3.1, C56E10.3, C56G2.15, cal-3, car-1, cas-1, cat-2, cat-6, catp-6, cbl-1, cbpl-1, CC8.2, ccch-1, ccdc-12, ccep-135, ccpp-6, ccz-1, CD4.1, cdc-25.2,
cdc-37, cdc-7, cdc-73, cdgs-1, cdh-4, cdk-12, cdl-1, cdr-4, cdr-6, cec-3, cec-4, ced-10, ced-11, ceh-1, ceh-10, ceh-2, ceh-33, ceh-36, ceh-38, ceh-39, ceh-49, ceh-5, ceh-57, ceh-6, cept-1,
cept-2, cest-13, cest-27, cest-30, cest-32, cest-33, cest-35.1, cest-9.1, cfap-36, cfi-1, cfim-2, chat-1, chd-3, che-2, chil-12, chil-17, chil-24, chil-26, chil-28, chpf-2, chs-1, cht-4, chw-1, ciao-2B, cid-1,
cif-1, cin-4, cip-2A, cit-1.1, cit-1.2, ckr-1, clc-12, clc-13, clc-14, clc-15, clc-17, clc-21, clc-3, clc-31, clc-33, clc-9, clec-1, clec-104, clec-108, clec-117, clec-120, clec-124, clec-128, clec-142, clec-144,
clec-145, clec-151, clec-153, clec-166, clec-170, clec-180, clec-182, clec-20, clec-202, clec-206, clec-212, clec-214, clec-22, clec-223, clec-224, clec-228, clec-24, clec-240, clec-241, clec-244, clec-245, clec-248, clec-249, clec-25, clec-252,
clec-259, clec-27, clec-28, clec-31, clec-32, clec-38, clec-39, clec-42, clec-46, clec-51, clec-52, clec-53, clec-58, clec-72, clec-73, clec-8, clec-88, clec-98, clh-3, clip-1, cln-3.3, clpr-1, clu-1, cmd-1, cnc-2,
cnc-3, cnc-4, cnc-8, cnk-1, cnnm-1, cnt-1, coa-5, coel-1, cogc-6, col-106, col-107, col-109, col-110, col-117, col-130, col-138, col-140, col-142, col-143, col-144, col-162, col-165, col-17, col-171, col-172,
col-178, col-181, col-182, col-187, col-3, col-34, col-43, col-49, col-65, col-73, col-80, col-84, col-86, col-89, col-95, com-1, coq-5, cox-10, cox-18, cox-19, cox-6B, cpf-1, cpna-1, cpna-4, cpr-3,
cpr-5, cpt-1, cpt-3, cpz-1, crls-1, crml-1, crn-2, crtc-1, csp-2, csr-1, ctdh-1, cTel3X.1, cTel55X.1, ctf-18, ctl-1, ctl-2, ctsa-3.1, cul-5, cutl-12, cutl-18, cutl-2, cutl-28, cutl-29, cwn-2, cya-1,
cyb-3, cyc-2.2, cyn-17, cyn-2, cyn-9, cyp-13A2, cyp-13A5, cyp-14A3, cyp-25A3, cyp-25A4, cyp-33C2, cyp-34A2, cyp-35B3, cyp-35C1, cyp-37B1, cysl-2, cysl-4, cytb-5.2, D1005.5, D1007.3, D1007.4, D1022.4, D1037.1, D1046.4, D1054.1,
D1054.18, D1054.19, D1081.3, D1081.6, D1086.18, D1086.3, D1086.5, D1086.9, D2007.1, D2007.2, D2021.4, D2023.3, D2023.4, D2024.10, D2024.4, D2024.5, D2030.8, D2045.5, D2096.13, D2096.5, D2096.7, daao-1, dach-1, daf-1, daf-19,
daf-2, daf-4, damt-1, dao-3, dars-2, dbd-5, dbd-8, dbn-1, dcaf-13, dcap-1, dcar-1, dct-11, dct-5, dct-7, dct-9, ddl-3, ddr-1, ddx-46, dec-7, decr-1.3, degt-1, del-4, del-8, del-9, des-2,
dgk-3, dgs-1, dgtr-1, dhc-4, dhhc-3, dhp-1, dhp-2, dhs-11, dhs-13, dhs-16, dhs-18, dhs-23, dim-1, dis-3, disl-2, dkf-1, dlc-1, dlc-3, dlk-1, dmd-10, dmd-9, dmsr-16, dnc-3, dnc-6, dnj-11,
dnj-2, dnj-29, dnj-3, dnpp-1, dock-11, dod-18, dod-23, dog-1, dop-4, dos-3, dph-1, dph-5, dph-6, dpy-30, dpy-31, dpy-7, drh-1, drp-1, drr-2, dsl-7, duo-3, duxl-1, dyf-18, dyf-2, dys-1,
E01G6.1, E02C12.10, E02D9.1, E02H4.7, E03G2.1, E03H12.5, E04F6.8, eat-2, ech-1.1, ech-7, ech-9, EEED8.12, eef-2, eel-1, efl-1, EGAP1.1, EGAP2.1, EGAP2.2, egc-1, egc-3, egg-3, egl-36, egl-44, egl-45, egl-46,
egl-5, egl-8, egl-9, ego-1, ego-2, ehn-3, ekl-5, ell-1, elo-1, elo-4, elpc-3, elt-4, emb-9, emc-2, endu-2, eng-1, enpp-1, enri-2, ent-1, ent-7, epg-4, epg-8, epg-9, epic-3, ercc-1,
erm-1, etfm-1, ets-4, exo-3, exoc-7, exos-1, exp-2, eya-1, E_BE45912.2, F01D5.6, F01F1.14, F01G10.5, F01G4.4, F02A9.7, F02D8.1, F02E11.3, F07A11.5, F07B7.1, F07C3.3, F07C6.2, F07D3.3, F07E5.12, F07F6.1, F07F6.2, F07H5.10,
F07H5.7, F08D12.12, F08D12.2, F08F3.6, F08F8.6, F08G2.4, F09A5.2, F09C6.3, F09C8.1, F09G8.10, F10A3.11, F10C1.3, F10C1.8, F10C2.3, F10C2.5, F10D11.4, F10D2.12, F10D7.5, F10E7.2, F10E7.3, F10E7.5, F10E7.6, F10E9.1, F10E9.10, F10E9.7,
F10G2.1, F11A5.17, F11C3.1, F11C7.7, F11D5.7, F11G11.13, F11G11.4, F12A10.6, F12E12.12, F12E12.2, F12E12.6, F13A7.1, F13B12.2, F13B12.4, F13B6.1, F13C5.2, F13D11.4, F13D12.10, F13D12.8, F14D2.5, F14D7.1, F14D7.2, F14D7.3, F14F3.4, F14F7.4,
F14F9.6, F14F9.8, F14H12.8, F14H3.12, F14H3.9, F15A8.1, F15D3.9, F15D4.5, F15E6.3, F15E6.4, F15H10.7, F16B12.1, F16B4.4, F16B4.6, F16C3.4, F16F9.3, F16F9.4, F16G10.11, F16G10.13, F16G10.14, F17A2.4, F17C11.1, F17C8.7, F17E9.4, F17H10.1,
F17H10.4, F18E3.11, F18E9.7, F18H3.4, F19B10.10, F19C7.5, F19C7.8, F19D8.2, F19G12.11, F20B6.1, F20B6.5, F20D1.3, F20D6.1, F20D6.10, F20E11.18, F20E11.7, F20G2.1, F20G2.5, F21A3.3, F21C10.10, F21C10.5, F21C10.6, F21C10.9, F21D5.7, F21F12.1,
F21G4.3, F21H12.2, F21H7.12, F21H7.2, F22B3.5, F22B5.4, F22B5.6, F22B7.9, F22B8.3, F22E5.12, F22E5.2, F22E5.20, F22G12.8, F22H10.5, F23A7.3, F23F12.13, F23H11.7, F25D1.8, F25E5.5, F25H9.2, F26A1.14, F26B1.1, F26B1.5, F26D11.1, F26D2.10,
F26D2.13, F26D2.14, F26D2.15, F26F12.3, F26F2.3, F26F4.8, F26G1.2, F26H11.8, F27C1.1, F27D4.7, F27D9.4, F28A10.4, F28A10.8, F28B4.1, F28C1.1, F28C6.10, F28F5.4, F28F5.6, F28F8.7, F28H6.4, F28H7.3, F29C6.1, F29G6.1, F30A10.15, F30A10.3,
F30F8.9, F30H5.3, F31A3.3, F31A9.2, F31B9.4, F31E3.2, F31E8.1, F31F4.1, F31F6.1, F31F6.2, F32B4.1, F32B4.2, F32B4.8, F32D8.12, F32D8.13, F32D8.3, F32D8.7, F32E10.9, F32H2.7, F32H5.3, F33D11.7, F33G12.3, F33G12.6, F33G12.7, F33H2.2,
F34D10.3, F35B3.1, F35C5.1, F35E12.6, F35E8.6, F35E8.9, F35F10.7, F35G12.7, F35G2.3, F35H8.1, F35H8.2, F36D1.10, F36D1.5, F36D3.14, F36F2.7, F36G9.3, F36H12.3, F36H12.9, F36H2.5, F36H5.9, F37A4.4, F37A4.5, F37B4.10, F37C4.4, F37F2.2,
F38A1.13, F38A1.6, F38A1.9, F38B6.2, F38B6.7, F38C2.4, F38C2.7, F38E1.3, F39E9.6, F39G3.3, F39H12.3, F40A3.1, F40A3.7, F40C5.2, F40E3.5, F40F8.11, F40F8.3, F40G12.4, F40G12.5, F40G9.6, F40H6.5, F41C3.1, F41C6.4, F41G3.20, F41G3.5,
F41H10.12, F41H8.1, F41H8.2, F42A10.6, F42C5.5, F42E8.1, F42G2.5, F43C11.4, F43C11.5, F43C11.7, F43C9.1, F43G6.4, F43G9.4, F44A2.3, F44A6.3, F44A6.5, F44D12.6, F44E2.3, F44E2.6, F44E5.15, F44F4.3, F44G4.3, F44G4.7, F45C12.9, F45D3.2,
F45E4.5, F46A8.6, F46B3.1, F46B3.14, F46C5.7, F46C5.9, F46E10.3, F46F3.3, F46F5.11, F46F5.15, F46F5.16, F46F5.4, F46G10.4, F46G11.2, F46H5.2, F46H5.3, F47B10.3, F47B10.8, F47B10.9, F47B3.2, F47B3.3, F47B3.7, F47B7.5, F47B7.6, F47B8.10,
F47B8.14, F47C12.12, F47F2.1, F47F2.2, F47G3.4, F48A11.2, F48B9.3, F48C1.11, F48C1.8, F48E3.2, F48E3.6, F48G7.10, F49C12.9, F49C5.11, F49E10.2, F49E10.4, F49E11.2, F49E12.12, F49E2.5, F49F1.5, F49F1.9, F49H6.17, F49H6.5, F52B11.2, F52C6.12,
F52C9.5, F52D10.6, F52D2.7, F52E1.5, F52E10.2, F52E10.3, F52E10.4, F52G2.3, F52G3.4, F52H2.1, F53A2.3, F53A9.7, F53A9.8, F53B1.3, F53B6.4, F53B6.7, F53C3.1, F53C3.6, F53C3.8, F53E10.5, F53F4.12, F53F4.15, F53F4.7, F53H1.3, F53H4.6,
F53H8.3, F54B11.11, F54C1.8, F54D10.9, F54D12.11, F54D5.23, F54E7.6, F55A11.6, F55A12.6, F55B11.7, F55C9.3, F55D12.1, F55F8.8, F55G11.1, F56A11.6, F56C3.10, F56C3.3, F56C3.4, F56C3.9, F56C4.1, F56C9.10, F56D2.5, F56D5.2, F56D5.6, F56D6.8,
F56H1.3, F56H11.2, F57A8.10, F57B9.8, F57G9.3, F58A6.9, F58D2.4, F58E2.2, F58E6.4, F58E6.5, F58F12.3, F58F6.3, F58G1.8, F58G6.3, F59A3.13, F59A3.8, F59A6.10, F59A6.11, F59B1.8, F59B10.4, F59B2.15, F59B2.8, F59B2.9, F59C6.18, F59D12.5,
F59E11.7, F59E12.3, F59E12.6, F59F5.7, fahd-1, far-3, far-8, fard-1, fars-1, fars-3, fat-2, fat-3, fat-6, fat-7, fbf-2, fbxa-1, fbxa-103, fbxa-105, fbxa-126, fbxa-133, fbxa-134, fbxa-149, fbxa-155, fbxa-162, fbxa-202,
fbxa-210, fbxa-218, fbxa-219, fbxa-29, fbxa-32, fbxa-36, fbxa-43, fbxa-51, fbxa-53, fbxa-54, fbxa-90, fbxb-114, fbxb-14, fbxb-21, fbxb-28, fbxb-34, fbxb-37, fbxb-49, fbxb-50, fbxb-54, fbxb-61, fbxb-63, fbxb-70, fbxb-78, fbxb-79,
fbxb-90, fbxb-91, fbxb-92, fbxb-96, fbxc-21, fbxc-22, fbxc-31, fbxc-37, fbxc-42, fbxc-49, fbxl-3, fbxl-4, fbxo-11.2, fcho-1, fcmt-1, fem-1, fer-1, fig-1, figl-1, fip-2, fip-5, fipp-1, fipr-13, fipr-15, fipr-22,
fipr-23, fipr-7, fkb-2, fkb-7, fkh-2, flor-1, flp-13, flp-21, flp-3, flp-32, flp-6, fmil-1, fmo-4, fmo-5, fog-1, fog-3, fpn-1.2, frk-1, fzr-1, gad-2, gadr-1, gap-2, garr-1, gba-2, gbh-1,
gck-1, gcn-2, gcy-18, gcy-33, gcy-35, gcy-7, gda-1, gei-17, gei-3, gem-1, gem-4, ges-1, gfi-2, gip-2, glb-14, glb-23, glb-24, glb-25, glb-5, glb-6, glct-1, gldi-1, gldi-3, glh-1, glna-1,
glp-4, glt-1, glt-4, gly-10, gly-13, gly-15, gmpr-1, gnrr-2, gos-28, gpa-1, gpa-12, gpa-7, gpap-1, gpb-1, gpc-2, gpch-1, gpd-1, gpd-4, gpdh-1, gpdh-3, grd-1, grd-11, grl-1, grl-25, grl-27,
grl-29, grl-7, grp-1, grsp-1, grsp-2, grsp-4, gskl-2, gsp-2, gst-1, gst-20, gst-33, gst-44, gst-6, gstk-1, gtf-2H3, gtnt-1, gtnt-23, gtnt-39, gtnt-50, gtnt-58, gtnt-8, gut-2, H02F09.3, H03G16.5, H03G16.6,
H06H21.36, H06I04.5, H08J19.1, H09F14.1, H10D18.1, H12D21.6, H12I13.2, H23N18.5, H25K10.4, H34I24.1, H39E23.3, H40L08.2, H41C03.1, haf-1, haf-4, haf-9, hal-3, haly-1, ham-3, har-1, hasp-1, hasp-2, hch-1, hcp-3, hda-4,
hda-5, herc-1, hgap-2, hid-1, hil-1, hil-2, him-10, him-8, hint-3, his-11, his-12, his-15, his-19, his-20, his-21, his-22, his-24, his-27, his-28, his-29, his-3, his-30, his-31, his-32, his-33,
his-34, his-4, his-40, his-43, his-44, his-47, his-49, his-50, his-51, his-52, his-53, his-54, his-57, his-58, his-59, his-60, his-65, his-66, his-67, his-7, his-70, his-72, his-8, hlh-31, hmg-12,
homt-1, hosl-1, hphd-1, hpl-1, hpl-2, hpo-18, hpo-19, hpo-2, hpo-26, hpo-27, hpo-39, hrdl-1, hrg-11.2, hrg-14, hrpa-1, hrpl-1, hrpr-1, hsp-12.1, hsp-12.2, hsp-16.20, hsp-4, hsp-90, hum-4, hut-1, idpa-3,
idpb-1, idpb-3, idpc-7, idpp-1, idpp-13, ifa-3, ifas-2, ifet-1, ift-74, ify-1, ikke-1, ilys-5, ima-1, imp-2, ins-20, ins-27, ins-37, ins-8, ins-9, intk-1, ints-8, inx-11, inx-17, inx-7, inx-8,
inx-9, ipla-2, ipla-3, irg-7, irk-3, irld-17, irld-25, irld-3, irld-38, irld-45, irld-46, irld-48, irld-50, irld-58, ist-1, jac-1, JC8.4, jmjd-2, jmjd-3.2, K01A12.2, K01A12.3, K01A2.3, K01A6.8, K01D12.15, K01D12.5,
K02B2.6, K02D10.4, K02D10.8, K02D3.2, K02E10.4, K02E10.5, K02E10.6, K02E11.11, K02E11.5, K02E11.6, K02E2.1, K02E7.4, K02E7.6, K03A11.5, K03B8.6, K03C7.3, K03D3.2, K03D3.5, K03H1.9, K03H6.4, K03H9.1, K03H9.3, K04A8.1, K04C2.7, K04F1.1,
K05F1.6, K05G3.2, K06A4.2, K06A4.6, K06A5.2, K06B4.15, K06B4.3, K06B4.4, K06C4.7, K06H7.7, K07A1.3, K07A1.4, K07A1.5, K07A1.6, K07A12.8, K07B1.4, K07C5.2, K07E8.1, K07E8.7, K07F5.14, K07F5.6, K07H8.11, K07H8.12, K07H8.9, K08B5.2,
K08C7.6, K08C9.2, K08C9.5, K08C9.7, K08D12.8, K08E4.4, K08E4.7, K08E7.4, K08F4.12, K08H2.3, K08H2.4, K09A9.6, K09C4.10, K09D9.12, K09E2.3, K09E3.2, K09E9.7, K09F6.10, K09G1.3, K10D2.5, K10D3.4, K10F12.6, K10G4.15, K10G4.16, K10H10.13,
K11C4.1, K11D12.8, K11D2.4, K11H12.1, K11H12.8, K12C11.3, K12D12.5, K12H6.5, K12H6.7, kal-1, kcc-1, kcnl-1, kcnl-3, kdp-1, kel-1, kel-20, kin-10, kin-26, kin-30, kin-31, kin-32, kin-5, kin-9, klc-2, klf-1

Transcription factor: egl-38 (Paired box protein 5 homolog)
